# MGE_244, allen brain

Organism: Homo sapiens
Source: Human Reference Atlas ASCT+B tables
Organ: allen brain
References: Siletti, Kimberly et al. 2022. "Transcriptomic diversity of cell types across the adult human brain." bioRxiv. https://doi.org/10.1101/2022.10.12.511898; https://doi.org/10.1101/2022.10.12.511898

Gene markers (3):
- CBLN4 (cerebellin 4 precursor)
- NPY (neuropeptide Y)
- TAC3 (tachykinin precursor 3)

Located in: gray matter of forebrain
